# DOCK5

Organism: Homo sapiens
Source: miEAA, miRTarBase mature

microRNAs (11):
- hsa-let-7b-5p
- hsa-miR-16-5p
- hsa-miR-21-5p
- hsa-miR-222-3p
- hsa-miR-4719
- hsa-miR-4762-5p
- hsa-miR-513b-3p
- hsa-miR-7-5p
- hsa-miR-877-3p
- hsa-miR-93-3p
- hsa-miR-98-5p
